PFOCR Pathways 2023
Organism: Homo sapiens
Source: Enrichr
Each entry lists genes read from a pathway figure of a published paper.

LDHD, PROC, THRB, THRA, PDHB, SDHB, CS (PMC7198484 F4)
CDK6, BAD, CDH1, CDK4, CDK2 (PMC8053610 F7)
LYN, BCR, CXCL12, SYK, CXCR4, BCL2, BTK, MSC (PMC7466743 F5)
IL4, IL10, CEBPE, STAT3, IL2 (PMC8063048 F2)
EGF, CDK6, CDK4, MTOR, EGFR (PMC7072681 F1)
SUZ12, EED, BRCA1, ME3, EZH2 (PMC3903702 F1)
WNT10B, WNT10A, WNT3A, WNT7B, WNT4 (PMC7404278 F2)
GAD2, XDH, AIDA, F2, GC, CS (PMC6890721 F4)
SMAD3, SMAD2, SMAD4, TAFAZZIN, LEMD3 (PMC7926735 F1)
HERC2, NEURL4, ATM, ATR, MDM2 (PMC7352365 F3)
XBP1, BAD, BCL2, BAX, EIF2A (PMC7949067 F3)
TF, TFRC, TAFAZZIN, TRF, EMP1, NOX4, NF2, ACSL4 (PMC7106955 F3)
SMAD3, SMAD2, TF, SMAD4, TRF, TGFBR1 (PMC7169117 F1)
TGFB1, CD4, APC, PDCD4, MTOR, SOD1, SOD2 (PMC8032984 F2)
SP1, PPARA, TPM1, AKT2, PTEN, PDCD4, HIF1A, ADRA2B (PMC7714932 F4)
SOX2, GDF15, CDK6, NUF2, CDK4, WDR5, AURKA, HMGA2 (PMC5302996 F1)
MYD88, SRC, SYK, STAT3, TLR4 (PMC6500672 F5)
TLR2, HMGB1, TNF, IL18, TLR6 (PMC7464415 F11)
TGFB1, IL10, ARG1, STAT3, MMP9 (PMC7464644 F3)
CYLD, SHARPIN, TBK1, OTULIN, SPATA2 (PMC7816137 F3)
PSD, TH, CA10, GLS, ADAM12, COMT (PMC6893972 F7)
IL6, CERK, WNT5A, LRP6, IL6R, LRP5, SOST, RUNX2 (PMC3923157 F2)
SMAD3, SMAD2, SMAD5, SMAD4, SMAD1, SMAD7, SMAD6 (PMC3169577 F1)
ELOVL1, CYP4F39, KDSR, ELOVL4, CYP4F22, PNPLA1, CERS3 (PMC6024232 F2)
GABRA2, NOS3, ARG1, GAD2, GAD1, NOS1, NOS2 (PMC7546399 F9)
BAG3, HSPA8, HSPB8, TSC2, LDB3, STUB1 (PMC7979776 F7)
IDH1, AGPS, GNPAT, FAR1, FAR2 (PMC7408135 F2)
DHH, SHH, SMO, SUFU, IHH, PTCH1 (PMC7654982 F2)
FTO, IMPDH1, TPMT, MOCOS, AOX1, ITPA, GMPS, XDH (PMC7602704 F1)
EPO, IL6, PIM1, STAM, CBL (PMC3694976 F10)
GSK3B, SYK, PTEN, GRB2, TREM2 (PMC6591470 F1)
GSK3B, PC, LDHA, G6PD, PCX, G6PDX, PAH (PMC7074087 F7)
RAD51C, BRIP1, SCD, ATM, BRCA1, BRCA2, BARD1 (PMC7142266 F3)
IL22, IL33, IL6, APC, IL22B, OSM, TNF (PMC7827439 F3)
STAT3, TRAF6, IL6R, TNF, MTOR, RORA (PMC7181472 F5)
SRC, CDH1, MAK, EPHA2, CBL, EGFR, CDC42 (PMC7915460 F2)
IL22, NCOR1, HDAC1, IL22B, AHR, IL17F (PMC6952538 F1)
SMAD3, SMAD2, CAV2, TGFBR1, TGFBR2 (PMC7272438 F8)
STARD13, STAT3, HOXD1, MYC, PTEN, HOXD10, CD44 (PMC7353687 F4)
MYC, CUL1, ASL, RPS27A, C2, SKP1 (PMC7150927 F1)
